gga-miR-6562-5p
Gallus gallus, miRDB v6.0

Method: targets predicted by MirTarget, scored from 50 to 100; a score above 80 is most likely real

Predicted targets, score 80 to 90 (171):
SLC2A8, TBCD, NFIB, CAPN5, MAP3K9, LNX1, POLDIP3, PRRC1, CTNND2, USE1, RBM25, SEH1L, FAM167A, VPS36, TRA2A, GPRIN3, TSNAX, LOC420808, PYGO1, HCCS, ADRA2B, STAT4, PLP1, KLHDC8A, SGCD,
EGR1, IRF8, FKBP6, PAPD5, DEAF1, ADAMTSL1, CUX1, TANK, ARSI, ZNF800, PPP2R2B, ARL15, AP2A2, PTK7, HDAC8, CCDC160, SRSF4, CLIC3, RSPH14, DDR2L, AAK1, SEMA6A, CHIRL1, DHX8, TRUB2,
OPN4-1, METTL4, POLD3, PAIP2B, TPK1, KMT5B, ACOX1, CALHM4, CLCN6, MYNN, KEL, PCDH10, FKBP14, HEPHL1, PSAP, SP9, ACSBG1, TGOLN2, KCNMA1, CLUH, ASXL3, BRD3, LRRTM1, PKD1, RNF32,
GYG2, ANGPT4, GABRB3, ETV1, SCRG1, SCML4, LRRC49, UQCC1, NEURL1B, OSBPL2, SLC25A14, CUL3, BMPR1B, MMRN2, SLC30A6, PRX, FGD5, HAAO, ABCC3, RAB3A, LOC101747500, BAZ2B, PTPRT, VASH2, CBX6,
GPR107, IKZF3, KDM3B, PPARGC1A, ZBTB24, RARS2, ADAP1L, LRRC1, SOGA1, STX10, PTN, NR4A2, LAT2, OLFML1, RHBDL3, PIK3IP1, PDZK1P1, ACE, GNAQ, TMEM136C, JAG2, MYEF2, MFNG, FAN1, RXRA,
MAPK10, BCL6, ENTPD4, ITGB6, ZRANB2, INO80D, YAE1D1, IRX4, LOC415312, UBE2G1, RC3H1, PHC3, POU3F3, NOX4, MLST8, PRDX3, TMEM132E, CNTD1, ISPD, PDPK1, SPATA22, ZNF76, WRB, BEND5, ZNF703,
ZC2HC1C, B4GALT2, PAPPA, OTOA, MARCHF4, THOC2, RPP40, CYP26A1, TCHP, DCAF8, SLC1A7, SRSF5A, DNAJB5, MB21D2, CEP97, PALMD, PURA, LARP4B, EHD4, DENND10, KDM6A

Predicted targets, score 90 to 100 (90):
- NFYA (nuclear transcription factor Y subunit alpha)
- WDR62 (WD repeat domain 62)
- RIMS3 (regulating synaptic membrane exocytosis 3)
- NFAT5 (nuclear factor of activated T-cells 5)
- TLE4 (transducin like enhancer of split 4)
- LRRN1 (leucine rich repeat neuronal 1)
- PLAC8L1 (PLAC8 like 1)
- ENC1 (ectodermal-neural cortex 1)
- ATXN3 (ataxin 3)
- FOXK1 (forkhead box K1)
- DENND3 (DENN domain containing 3)
- ATP5E (ATP synthase, H+ transporting, mitochondrial F1 complex, epsilon subunit)
- TMPRSS9 (transmembrane serine protease 9)
- RAD51B (RAD51 paralog B)
- UBE2H (ubiquitin conjugating enzyme E2 H)
- PI4KA (phosphatidylinositol 4-kinase alpha)
- TBL1XR1 (transducin beta like 1X receptor 1)
- STX16 (syntaxin 16)
- GSK3A (glycogen synthase kinase 3 alpha)
- PCDH17 (protocadherin 17)
- SH2B3 (SH2B adaptor protein 3)
- FGF6 (fibroblast growth factor 6)
- MAPRE1 (microtubule associated protein RP/EB family member 1)
- ACOT11 (acyl-CoA thioesterase 11)
- HAGHL (hydroxyacylglutathione hydrolase like)
- TOE1 (target of EGR1, exonuclease)
- KAT6A (lysine acetyltransferase 6A)
- LOC419409 (Golgi integral membrane protein 4-like)
- GOSR2 (golgi SNAP receptor complex member 2)
- ZC4H2 (zinc finger C4H2-type containing)
- PRMT3 (protein arginine methyltransferase 3)
- NSMCE2 (NSE2/MMS21 homolog, SMC5-SMC6 complex SUMO ligase)
- CIB3 (calcium and integrin binding family member 3)
- DLGAP4 (DLG associated protein 4)
- PLAGL2 (PLAG1 like zinc finger 2)
- TMEM18 (transmembrane protein 18)
- ECM2 (extracellular matrix protein 2)
- PTBP3 (polypyrimidine tract binding protein 3)
- CADM1 (cell adhesion molecule 1)
- A4GALT (alpha 1,4-galactosyltransferase)
- MXD1 (MAX dimerization protein 1)
- XKR6 (XK related 6)
- SEC31B (SEC31 homolog B, COPII coat complex component)
- OSR2 (odd-skipped related transciption factor 2)
- SORT1 (sortilin 1)
- KIAA1671 (KIAA1671)
- DAGLA (diacylglycerol lipase alpha)
- APLP2 (amyloid beta precursor like protein 2)
- LRRC55 (leucine rich repeat containing 55)
- HOXC10 (homeobox C10)
- PFKFB3 (6-phosphofructo-2-kinase/fructose-2,6-biphosphatase 3)
- TGFA (transforming growth factor alpha)
- ADGRA2 (adhesion G protein-coupled receptor A2)
- PRPS2 (phosphoribosyl pyrophosphate synthetase 2)
- FRMD7 (FERM domain containing 7)
- KLF15 (Kruppel like factor 15)
- PLK1 (polo like kinase 1)
- DNAJC6 (DnaJ heat shock protein family (Hsp40) member C6)
- PDXDC1 (pyridoxal dependent decarboxylase domain containing 1)
- GSPT2 (G1 to S phase transition 2)
- SLC36A1 (solute carrier family 36 member 1)
- CBP8F1A (corneous beta protein family 8 subfamily F member 1A)
- CREB3L2 (cAMP responsive element binding protein 3 like 2)
- ELAVL1 (ELAV like RNA binding protein 1)
- LRIT2 (leucine rich repeat, Ig-like and transmembrane domains 2)
- NKX2-1 (NK2 homeobox 1)
- TMEM177 (transmembrane protein 177)
- CDK9 (cyclin dependent kinase 9)
- LOC772381 (uncharacterized LOC772381)
- MAML2 (mastermind like transcriptional coactivator 2)
- TPH1 (tryptophan hydroxylase 1)
- ISOC1 (isochorismatase domain containing 1)
- STAP1 (signal transducing adaptor family member 1)
- RNF165 (ring finger protein 165)
- PGM2L1 (phosphoglucomutase 2 like 1)
- PATL1 (PAT1 homolog 1, processing body mRNA decay factor)
- CCDC93 (coiled-coil domain containing 93)
- LOC416086 (monocarboxylate transporter 2-like)
- UHRF1 (ubiquitin like with PHD and ring finger domains 1)
- WNT11 (Wnt family member 11)
- FAM84B (family with sequence similarity 84 member B)
- HLX (H2.0 like homeobox)
- CBP8F1F (corneous beta protein family 8 subfamily F member 1F)
- SMUG1 (single-strand-selective monofunctional uracil-DNA glycosylase 1)
- TLE3 (transducin like enhancer of split 3)
- SF3B4 (splicing factor 3b subunit 4)
- SUSD6 (sushi domain containing 6)
- RAD21 (RAD21 cohesin complex component)
- ZCCHC6 (zinc finger CCHC-type containing 6)
- STRBP (spermatid perinuclear RNA binding protein)

Transcript models since retired from RefSeq, score 80 or more (229):
XM_001232100, XM_001233369, XM_003641349, XM_003641358, XM_003643584, XM_003643586, XM_004935019, XM_004935020, XM_004935021, XM_004936027, XM_004936550, XM_004937116, XM_004937117, XM_004938271, XM_004939910, XM_004939911, XM_004940831, XM_004942402, XM_004942404, XM_004942406, XM_004942407, XM_004945303, XM_004946854, XM_004946986, XM_004946990,
XM_004946993, XM_004947583, XM_004948036, XM_015273666, XM_015274672, XM_015275574, XM_015275967, XM_015276115, XM_015276116, XM_015276152, XM_015276323, XM_015276324, XM_015276629, XM_015276826, XM_015277458, XM_015277459, XM_015277566, XM_015277567, XM_015277735, XM_015277928, XM_015277930, XM_015278117, XM_015278204, XM_015278446, XM_015278447,
XM_015278448, XM_015278625, XM_015279298, XM_015279411, XM_015279412, XM_015279413, XM_015279414, XM_015279415, XM_015279417, XM_015279423, XM_015279429, XM_015279563, XM_015280040, XM_015280077, XM_015280079, XM_015280081, XM_015280082, XM_015280210, XM_015280621, XM_015281666, XM_015281779, XM_015282141, XM_015282324, XM_015282382, XM_015282383,
XM_015282611, XM_015282612, XM_015282613, XM_015282790, XM_015282881, XM_015282882, XM_015282883, XM_015282884, XM_015282885, XM_015282886, XM_015282887, XM_015282888, XM_015282889, XM_015282890, XM_015282891, XM_015282892, XM_015282957, XM_015283234, XM_015283883, XM_015283887, XM_015283889, XM_015284730, XM_015284905, XM_015284906, XM_015285132,
XM_015285133, XM_015285306, XM_015285528, XM_015285529, XM_015285530, XM_015285631, XM_015285640, XM_015285697, XM_015286421, XM_015286577, XM_015286613, XM_015286614, XM_015286616, XM_015286823, XM_015287119, XM_015287273, XM_015287594, XM_015287610, XM_015287611, XM_015287612, XM_015287696, XM_015288147, XM_015288148, XM_015288150, XM_015288151,
XM_015288153, XM_015288156, XM_015288157, XM_015288164, XM_015288169, XM_015288175, XM_015288177, XM_015288180, XM_015288190, XM_015288343, XM_015288456, XM_015288706, XM_015288825, XM_015289185, XM_015289190, XM_015289192, XM_015289199, XM_015289820, XM_015289968, XM_015290039, XM_015290241, XM_015290446, XM_015290532, XM_015290534, XM_015290535,
XM_015290536, XM_015290537, XM_015290538, XM_015290539, XM_015290540, XM_015290541, XM_015290911, XM_015291056, XM_015291191, XM_015291426, XM_015291427, XM_015292584, XM_015292585, XM_015292586, XM_015292588, XM_015293052, XM_015293053, XM_015293054, XM_015293261, XM_015293361, XM_015293830, XM_015293831, XM_015293832, XM_015293903, XM_015293904,
XM_015293906, XM_015293910, XM_015294116, XM_015294158, XM_015294295, XM_015294444, XM_015294559, XM_015294560, XM_015294561, XM_015294808, XM_015295137, XM_015295138, XM_015295632, XM_015295634, XM_015295638, XM_015295639, XM_015296142, XM_015296143, XM_015296144, XM_015296290, XM_015296376, XM_015296458, XM_015296783, XM_015296784, XM_015296785,
XM_015296786, XM_015296788, XM_015297336, XM_015297337, XM_015297840, XM_015298224, XM_015298937, XM_015298938, XM_015298944, XM_015299011, XM_015299628, XM_015299669, XM_015299670, XM_015300196, XM_015300197, XM_015301457, XM_414421, XM_414903, XM_415100, XM_415450, XM_416546, XM_417306, XM_417344, XM_418290, XM_420402,
XM_421849, XM_423146, XM_425161, XM_426268
